# PMC4789422 F6

Organism: Homo sapiens
Source: Enrichr library PFOCR Pathways 2023
Set type: genes read from a pathway figure of a published paper
Resource: https://pfocr.wikipathways.org/

Genes (30):
RPS20, HSPA5, TRF, PSMD8, DNAJB11, BCL3, CALR, PAAF1, COPS5, PLAAT4, PSMD10, RNF126, ADRM1, KPNA2, TF, UBC, METTL23, PSMD11, ECT2, SUMO2, HSP90AA1, PSMD12, HSP90B1, FOS, TNF,
BAG6, JUN, PDIA3, GTF2A1, FAF2

Study: PMC4789422
